# Abnormalities, Multiple

Organism: Homo sapiens
Source: Comparative Toxicogenomics Database

Marker or mechanism genes (14):
- AFF4 (ALF transcription elongation factor 4): PMID 25730767
- BMAL1 (basic helix-loop-helix ARNT like 1): PMID 24652800
- CECR (cat eye syndrome chromosome region): PMID 11693792
- CHUK (component of inhibitor of nuclear factor kappa B kinase complex): PMID 20961246
- CTNNB1 (catenin beta 1): PMID 22975441
- FGFR2 (fibroblast growth factor receptor 2): PMID 10631169
- GPER1 (G protein-coupled estrogen receptor 1): PMID 21984484
- GSK3B (glycogen synthase kinase 3 beta): PMID 22975441
- LEFTY2 (left-right determination factor 2): PMID 10053005
- NRXN1 (neurexin 1): PMID 18057082
- POLD1 (DNA polymerase delta 1, catalytic subunit): PMID 23770608
- PTEN (phosphatase and tensin homolog): PMID 18759867
- SETBP1 (SET binding protein 1): PMID 20436468
- TP63 (tumor protein p63): PMID 21466819

Identifier: MESH:D000015
